# mum1irf4

Organism: Homo sapiens
Source: Harmonizome dataset GeneRIF Biological Term Annotations
Set type: biological term
Association: gene-biological term associations from literature-supported statements describing functions of genes
Measurement: association by literature curation

Genes (10):
BCL2 BCL6 FOXP1 IRF4 MME MUM1 PAX5 POU2AF1 POU2F2 PRDM1
